Organism: Homo sapiens
Source: Enrichr library Rare Diseases AutoRIF ARCHS4 Predictions
Set type: genes associated with a disease
Resource: https://amp.pharm.mssm.edu/geneshot/

Genes (200):
F13B, TLK1, RP4-608O15.3, SLC28A1, MAOB, TAT, GHR, RDH16, TMEM33, APCS, CYP3A4, C2, MGST1, PDGFRL, ITIH4, C8A, SLC38A4, CFB, ABCG8, ARG1, GXYLT2, CYP4F2, AOX1, RP11-481H12.1, ABCA6,
CFHR2, TDO2, SLC22A1, CFH, ACMSD, SLC38A3, SERPING1, ABCC6, SLC27A5, ANGPTL3, BHMT, PON1, TMPRSS6, SDS, CYP4A11, CFHR3, MAT1A, FETUB, DIO1, GLYATL1, HGD, LUM, CYP3A5, ANG, AZGP1,
SEC16B, GYS2, PLG, UGT1A9, CYP8B1, ALDH1L1, CYP2A6, MTND4P20, MARVELD2, HAO1, GPX2, ACAA2, BHMT2, C8B, FMO3, SCP2, PTGR1, APOA5, RAP2C, EHHADH, HP, CYP2C18, SERPINA1, AMBP, ENTPD5,
HPD, CPB2, NR5A2, GBP7, TOR1AIP2, SLC2A2, ADH6, POGLUT2P1, CFHR5, SAR1A, GLYAT, BAAT, GATM, GJB1, AGXT, PAH, UGT2B7, ALB, SFRP4, LSM12, UGT1A4, A1BG, AGXT2, ABCB4, TMEM176A,
SAA4, LEAP2, ABCG5, VTN, MLXIPL, OTC, APOC3, OCLN, CHP1, HPN, ORM2, UGT1A1, ACOT12, ADH4, ENPP5, C6, SLC10A1, P4HA3, C1S, PHYH, CYP2B6, TMEM176B, APOF, GC, CSNK1A1,
SLC41A2, HPR, INO80D, C4BPA, PPP1CB, BAG4, CPN2, APOC4-APOC2, TMEM41B, APOC4, CYP2A7, CFHR1, ACOX2, MASP2, UPB1, VNN1, NR1H4, SHMT1, ACSM5, HABP2, UGT2B4, AADAC, PLGLB2, RGN, ACSM2A,
SERPINA4, ORM1, PON3, SERPINC1, CYP2D6, ADH1A, F9, VSIG10, RBP4, KNG1, FMO1, DMGDH, CYB5A, ACSM2B, AKR1C4, DAO, KANSL1L, ADH1B, CYP2C9, UGT2B15, SLC22A7, SKIL, CYP2C8, HPX, AFM,
RIDA, SLCO1B1, ITIH1, PLA2G12B, PIPOX, MAK16, CYP4A22, A1CF, CYP2E1, KLKB1, HSD17B6, UGT3A1, ALDH8A1, CCL16, NR1I3, APOC1, PCDHB11, HSD17B13, INHBC, DPYS, FGB, APOC2, GOLT1A, SERPINA10, SULT2A1

Gene list: Posterior column ataxia
